Gene group: Mitogen-activated protein kinase kinases (MAP2K)
Species: Homo sapiens
Database: HGNC gene groups
Description: Mitogen-activated protein kinase kinase (also known as MAP2K, MEK, MAPKK) is a kinase enzyme which phosphorylates mitogen-activated protein kinase (MAPK). MAP2K is classified as EC 2.7.12.2.
Identifier: HGNC group 653
Parent terms: subgroup of Mitogen-activated protein kinase cascade

Members (7):
MAP2K1 MAP2K2 MAP2K3 MAP2K4 MAP2K5 MAP2K6 MAP2K7
